# adult Malpighian tubule principal cell of main segment

Organism: Drosophila melanogaster
Source: Alliance of Genome Resources curated wild-type expression

Any Malpighian tubule Type I cell (FBbt:00005796) that is part of some adult main segment of Malpighian tubule (FBbt:00005731).

Genes expressed here (2):
- CapaR (Capability receptor): (adult stage, in situ reporter) PMID:22253819
- Uro (Urate oxidase): (adult stage, in situ reporter)

Identifier: FBbt:00049476
Synonyms: adult Malpighian tubule PC of main segment; adult Malpighian tubule Type I cell of main segment
Parent terms: is a adult Malpighian tubule principal cell of upper tubule; part of adult main segment of Malpighian tubule
